Organism: Homo sapiens
Source: Harmonizome dataset DISEASES Text-mining Gene-Disease Association Evidence Scores
Set type: disease
Association: gene-disease associations from automated text-mining of biomedical literature
Measurement: association by text-mining

Genes (7):
- HBA1 (hemoglobin subunit alpha 1)
- HBA2 (hemoglobin subunit alpha 2)
- CD68 (CD68 molecule)
- PTPRC (protein tyrosine phosphatase receptor type C)
- CD34 (CD34 molecule)
- FLT1 (fms related receptor tyrosine kinase 1)
- F8 (coagulation factor VIII)

Set: glomeruloid hemangioma
